Organism: Arabidopsis thaliana
Source: Gene Ontology annotations
Aspect: biological process
Evidence codes: IBA biological aspect of ancestor

Genes annotated directly (3):
- MYB4R1 (myb domain protein 4r1): involved in, IBA
- NRPC2 (nuclear RNA polymerase C2): involved in, IBA
- SRD2 (snRNA activating complex family protein): involved in, IBA

GO term: snRNA transcription by RNA polymerase III
The synthesis of small nuclear RNA (snRNA) from a DNA template by RNA Polymerase III (Pol III), originating at a Pol III promoter.
Identifier: GO:0042796
Synonyms: snRNA transcription from Pol III promoter; snRNA transcription from RNA polymerase III promoter
Parent terms: is a transcription by RNA polymerase III; is a snRNA transcription
